Organism: Homo sapiens
Source: ChEA3, GTEx co-expression library
Content: the 300 genes whose expression follows the factor's most closely across GTEx samples

Co-expressed genes (300):
ZNF417, TMC4, MOGS, SGSM3, ELAPOR1, KRTCAP3, CUL7, MIR200CHG, COPG1, CDK5RAP3, PLPP5, SEC16A, ARFIP2, TTC17, ALDH18A1, RUSF1, LCOR, SRSF6, PPIL2, KHDC4, FBXL8, ANKHD1, NSUN5P1, SPICE1, ARRDC1,
OFD1, CLK2, RASEF, MED23, THUMPD3-AS1, GALNT3, GALNT7, RPL32P3, ZNF33A, WDR73, RSRP1, DDX39B, TMEM161B, RBM39, PABPC1L, PIGO, ELMO3, SLC39A7, TMEM87B, CRACR2B, CLUHP3, ZNF789, COG3, GMPPA, ZNF207,
GALNT4, SEC61A1, GGA2, ANKRD49, HOOK2, AKAP17A, ZNF655, PRR15L, SSR4, AP1M2, VMAC, ABCC10, FNDC3A, RRBP1, GOLGB1, CDRT4, MIR4453HG, ARHGEF38, WDR6, CCDC57, ZNF320, CFAP44, AKAP9, CCDC186, COG7,
KRT18, TIA1, ARL2, AP1G2, NADSYN1, SRPRA, TMEM214, N4BP2, CANT1, SMIM22, PNN, ZNF808, LLGL2, TRIM52, TRIM27, FCSK, ANKZF1, CREB3L1, ZNF700, ATF6B, SLC38A10, CCNT2, ZNF841, SLC44A3-AS1, SRSF1,
C5orf63, PRSS16, D2HGDH, BAIAP2L1, TRAF4, ABHD11, FAM111A, SPG11, MDM4, COPZ1, CPSF7, OGT, NANS, HDAC1, GFPT1, OGFOD2, ARHGEF16, MON2, SKIC2, NAA40, ACAD10, RASSF6, ZNF552, PRR14L, EOLA1-DT,
SLC37A1, RBM47, EDEM3, CD164, HEMK1, ARSD, FUBP1, ZNF888, ARFGAP1, SMPDL3B, TUBGCP6, UBXN4, TMEM39A, TM9SF2, WDR5B, GBF1, ATM, ILDR1, ACIN1, PSMA3-AS1, CDC50B, POFUT2, ARHGAP8, XBP1, SPINT2,
TRPC4AP, SLC44A4, C2orf15, GOLGA3, JTB, COPB1, CNOT3, ENOSF1, PNKP, SLC30A7, GOLGA2, ZNF816, IRF3, ZNF780B, SLC44A3, SLC39A9, NEK8, COPB2, STX16, PRP4K, TNFRSF11A, C1orf210, ZMYM6, ERP29, SEC24C,
UBE2E2, OSBPL7, CYB561, ARL2BP, SLC35B3, MLPH, DCTN6, HNRNPH1, FAM174B, KIAA0319L, ZNF468, PLXNB2, GAK, ZRANB2, MARCHF6, FAM86B3P, CCDC124, PFDN1, SLC35E2B, SREK1, ZNF140, SYNE4, ZKSCAN1, SF3B1, ZNF776,
PYCR1, ZC3H11A, ZNF33B, MYSM1, C9orf152, P4HB, PRKCSH, RAD51-AS1, UVSSA, SFXN2, CCDC125, NKTR, ERN2, FHIP1B, RBM5, HEXA-AS1, POM121, CRACR2A, CDK10, ETNK1, KRT8, CCNL2, CREB3L4, HNRNPD, ZNF518A,
STAG3L5P, TSTD1, TMPRSS2, TMED4, RHOT2, BET1L, MAEA, TRABD, KHNYN, FBXW8, TTC14, SPINT1-AS1, KMT2D, MYO5C, YIPF3, AKTIP, ATP13A1, SRCAP, PHKA2, ZNF785, SLC35A3, DDOST, NUTF2, PRRG2, LENG8,
LINC00106, ENTPD4, SPPL2B, DYNLRB1, P2RX4, DPH7, AGAP5, DNASE1, EME2, PRRC1, LSR, RBM26, EOLA2-DT, SYVN1, TMED3, QSOX2, CHTOP, ERCC5, SEL1L3, ZNF862, COQ4, CHPF2, ILF3, CPSF6, RBM25,
HDLBP, CHKB, CD2AP, PROSER1, GANAB, CREBZF, RBMX, ZNF182, ZNF226, ING5, TIMCC, TMEM147-AS1, LHX4, SH3YL1, CCDC14, KATNIP, SPCS3, AP4B1-AS1, ALG2, SLC33A1, CDH1, COPA, DDX17, CDK3, MARVELD2

Transcription factor: ZNF587 (zinc finger protein 587)
